CAMKK1 (calcium/calmodulin dependent protein kinase kinase 1)
Homo sapiens, KEA3, STRING.bind library

Content: physical partners from STRING

Interacting proteins (27):
- TRIB2 (tribbles pseudokinase 2)
- PASK (PAS domain containing serine/threonine kinase)
- TSSK3 (testis specific serine kinase 3)
- TRIB1 (tribbles pseudokinase 1)
- MELK (maternal embryonic leucine zipper kinase)
- PRKAG2 (protein kinase AMP-activated non-catalytic subunit gamma 2)
- TSSK4 (testis specific serine kinase 4)
- STK40 (serine/threonine kinase 40)
- PIM3 (Pim-3 proto-oncogene, serine/threonine kinase)
- STK11 (serine/threonine kinase 11)
- CAMKK2 (calcium/calmodulin dependent protein kinase kinase 2)
- PIM2 (Pim-2 proto-oncogene, serine/threonine kinase)
- TSSK6 (testis specific serine kinase 6)
- PIM1 (Pim-1 proto-oncogene, serine/threonine kinase)
- PAK1 (p21 (RAC1) activated kinase 1)
- TSSK2 (testis specific serine kinase 2)
- TRIB3 (tribbles pseudokinase 3)
- TSSK1B (testis specific serine kinase 1B)
- PRKAA1 (protein kinase AMP-activated catalytic subunit alpha 1)
- PAK3 (p21 (RAC1) activated kinase 3)
- PAK2 (p21 (RAC1) activated kinase 2)
- PRKAG1 (protein kinase AMP-activated non-catalytic subunit gamma 1)
- PRKAA2 (protein kinase AMP-activated catalytic subunit alpha 2)
- CAMK2B (calcium/calmodulin dependent protein kinase II beta)
- CAB39 (calcium binding protein 39)
- NIM1K (NIM1 serine/threonine protein kinase)
- HUNK (hormonally up-regulated Neu-associated kinase)
